Transcription factor: ZNF182 (zinc finger protein 182)
Species: Homo sapiens
Database: ChEA3 tissue library, endocrine glands
Content: genes co-expressed with the factor in samples of this tissue

Co-expressed genes (300):
CRBN, MTHFSD, NEK11, MYO3A, TRAPPC13, TANK, PRELID3BP10, CHRNA2, PROX2, RP11-347C12.12, CICP23, ZFRP1, RP11-281O15.7, BIVM-ERCC5, TRBV7-9, KRTAP10-7, AC069282.6, NBPF7P, AC010522.1, AKR1B1P6, KRT17P1, VPS45, AC009237.10, OR7E105P, ADORA2BP1,
SLC22A14, RP11-126O22.11, RP11-216N14.5, THUMPD1P1, CICP8, KRT18P39, SRY, CTC-360J11.4, HERC6, SPACA1, NPAP1P6, OR2J4P, CALHM3, OR4A16, TTC39DP, RFPL4AP1, SLC6A19, GAGE12C, GAGE12D, RP11-356C4.6, MTND1P20, IL13, KARS1P1, SMPD4P2, DNM1P49,
HMX2, SSU72P6, SSU72L5, GOLGA8EP, USP17L22, RP11-219G17.6, KRT74, RP11-163O19.11, H2BW2, RP11-433P17.1, CEACAM18, AC006509.4, OR11K2P, RP11-1060J15.5, UCMA, RP11-89B16.2, TPT1P11, UNC93B2, AIFM1P1, CICP22, PRR30, TRIM43, SSU72L4, OR2M5, BCRP6,
EBF3, CTD-3148I10.9, CIMAP1D, RP11-716A19.3, OR2M7, CICP11, AK4P5, RMP64, ZNF559, TSBP1, AC011406.2, AC092159.1, PYDC1, RP11-564C4.4, FO538757.2, WFIKKN1, CTB-96E2.2, CRHR2, POM121L12, KIR2DS4, MORN1, FAM90A17, CFAP77, PGAM4P2, RP11-345P4.11,
SP9, TMEM256P1, RP11-536P16.4, TTTY25P, RP13-1056D16.2, KIR3DP1, SHMT1P1, RP11-129B9.2, YPEL5P2, SPACA3, IMPDH1P11, RP11-4M23.4, TMEM87A, FECHP1, RP11-344L13.1, AP000350.8, CTD-3236F5.1, CTC-523E23.10, CYP2A7P1, RP11-667F9.1, RP11-144O23.22, PLPPR5, OR6C72P, HMGN2P30, TECRP2,
USP17L16P, RP11-90H3.1, PRAMEF6, THRAP3, VSTM2B, CYP2C59P, CT45A1, RP11-1378G18.1, MARCKSL1P1, KRTAP10-3, RP11-414H17.2, RP11-536P16.8, RPL23AP4, RP11-708L7.9, FIG4, RP11-241F15.5, RNF151, ANKRD53, RPL7P25, MAT2B, POTED, GOLGA2P8, PDLIM1P3, NUDT12, S100A7A,
WFDC12, INTS10, FCGR3B, FZD9, KRR1P1, RP11-640N20.8, MYBPHL, MTCYBP14, RP11-382J24.2, TSKS, RPS24P16, PGLYRP1, RP1-290I10.2, IGLV3-13, AC006461.2, HNRNPDL, NUDT19P5, TFCP2, SRSF11, USP33, AC007322.3, AC010141.1, PRDM9, KRT8P40, RP11-56P9.10,
CCDC87, RP11-262H14.5, KRTAP6-3, GOLGA8DP, PRPSAP2, SLC32A1, NSMCE4A, ZSCAN1, DPH5, ODF4, RP11-293B20.2, RP11-371E8.2, RBPJP6, LARP4P, ABC14-864958H18.2, PURG, AC010150.1, HTR4, LLNLR-276E7.1, SLC28A1, ADAM6, PRR23B, RP11-467J12.2, TBC1D21, SPATA31E1,
UROC1, MYO7B, KB-1396H2.2, MBIP, EOMES, RP11-674I16.1, RP11-4K3__A.3, RP11-333A23.2, FOLH1B, SLC9B2, ANKRD26P3, TARBP1, ABCA4, ABCD1P2, PDE1A, HAPLN4, ZNF783, CLCN4, FOXD4L5, SLC22A8, CTD-2027I19.2, CAPN14, VPS36, CANX, BBOX1,
AIMP1, KRT16P1, AKR1C8, ZNF76, CSDE1, ARPP21, KLHL2, SEPHS1P1, THSD7B, PDCD6IPP1, EIF2D, THAP12P5, SPATA8, RBAK, TMEM59, CICP26, SMTNL1, CH507-152C13.4, AK6, ZNF229, ALKBH2, CCDC47, RPS4XP19, DNM1P34, FUBP3,
MRPS31P1, KANSL3, MARK2P15, AC008074.1, RCBTB2, FBXL5, OR1X5P, MAGEB6B, ZKSCAN8P1, PHF14, OR2F1, RBM11, SMARCA5, GRPEL2P3, DCAF13P2, LINC02881, TTC21A, CUBNP1, RAF1, C1orf87, CFAP100, CEP70, RP11-302F12.2, SPATA9, DPP8,
RNF135, HSPD1P10, RP11-548K12.1, KIR3DL1, KRT18P50, HNRNPH1P2, TUBB8P3, KRCC1, RP1-232L24.4, PSMC1P13, MTATP6P30, TBX22, SEPTIN7P1, ERCC5, MESP1, ING4, RASGEF1C, HPS3, AC064836.3, SRSF5, RP13-104F24.3, UPF2, KCNV2, RAP1A, JAKMIP1
